GNF-PF-4068
Homo sapiens, DGIdb

Targets (6):
- RAB9A (RAB9A, member RAS oncogene family): DTC
- NPC1 (NPC intracellular cholesterol transporter 1): DTC
- SENP7 (SUMO specific peptidase 7): DTC
- SENP8 (SUMO peptidase family member, NEDD8 specific): DTC
- SENP6 (SUMO specific peptidase 6): DTC
- CASP3 (caspase 3): DTC
